# PMC5884424-NIHMS74384-supplement-Supplementary Table 10.Xlsx-Deg GMP Vs MEP up-Unnamed 0

Organism: Homo sapiens
Source: Enrichr library Rummagene signatures
Set type: gene sets mined from supplementary tables of open-access papers
Resource: https://rummagene.com/

Labelled up (197):
SYT1, FLT3, MPO, HLA-DMB, KLF6, NOG, CALCOCO2, SPTBN1, BCL3, CD44, SLC2A5, PTPN14, PRKCB, GBP2, LILRB1, AKAP13, GLIPR1, KCNE3, PRTN3, PDE1A, SLC35E1, LRRFIP1, ITGAL, LPAR6, TOB1,
CBX4, BAHCC1, JDP2, MYH9, JAML, MTMR6, SIRPA, GAS7, RETREG1, NPDC1, ATP2B1, PTPRE, SMIM24, HGF, RNF149, TNFRSF1A, ID2, CSF3R, PRSS3P2, PRAM1, CYTH1, LGALS1, ZYX, CD48, EPX,
VIM, NCALD, F13A1, SDK2, BCL6, TTC9, BAALC, ITM2B, NEGR1, H3-5, PRSS1, BCR, HLX, AKNA, GBP3, SLCO3A1, PIK3R1, FOSL2, DNAI7, CYTIP, TFEC, PLEKHO1, SETBP1, MED13L, CASQ1,
CTSG, KDM5B, MYO5C, ADGRE2, SPNS3, PROM1, LILRB2, IL1RAP, SMIM3, LILRA1, EGR1, RNASE2, RAB31, GFI1, ATP8B4, CXCR4, LSP1, NAP1L1, MZB1, VSIR, CD99, NKG7, TCF4, RELL1, EMP1,
GNA13, CBL, IFITM3, ZFP36L2, ST3GAL6, DUSP6, IL6R, TNFAIP2, CD96, IRF8, CP, CYRIA, LAT2, ARAP2, JCHAIN, HBEGF, LATS2, CEACAM4, VLDLR, RCSD1, LILRB5, DPYSL3, ARHGAP9, TNFRSF1B, RASSF4,
ADAM28, BHLHE40, GBP1, HHEX, TPM4, ARL4C, UBE2J1, FOS, ADGRG5, H3-3A, CHRDL1, LILRA4, APPL1, CSGALNACT1, PDE4B, CRIM1, JUP, ACY3, CASP1, SORL1, HOPX, HAL, PYGL, TNFSF8, SELL,
LILRA2, CEACAM3, MAP3K8, ITM2C, IL3RA, PRSS3, TYROBP, MCTP1, IDS, NPTX2, CRIP2, SATB1, ATP10D, HLF, DENND5A, RNASE3, LILRA6, ANKRD28, SPINK2, AREG, SPP1, LILRA3, LDLRAD2, DUSP1, LDLRAD4,
SYK, YPEL5, VPREB1, SSH2, CD34, RFLNB, SAT1, RNF125, PRSS2, ADA, SCN3A, RHPN1, OAS2, IFITM2, CD52, ADGRE5, CD74, MAN1A1, PIM3, ZFP36, ELANE, MME

Study: PMC5884424
